# 1,4-alpha-glucan branching enzyme activity

Organism: Xenopus tropicalis
Source: Gene Ontology annotations
Aspect: molecular function
Evidence codes: IBA biological aspect of ancestor; IEA electronic annotation

Catalysis of the transfer of a segment of a (1->4)-alpha-D-glucan chain to a primary hydroxyl group in a similar glucan chain.

Genes annotated directly (1):
- gbe1 (glucan (1,4-alpha-), branching enzyme 1): enables, IEA; IBA

Identifier: GO:0003844
Synonyms: 1,4-alpha-D-glucan:1,4-alpha-D-glucan 6-alpha-D-(1,4-alpha-D-glucano)-transferase activity; 1,4-glucan-6-(1,4-glucano)-transferase activity
Parent terms: is a hexosyltransferase activity
